Organism: Homo sapiens
Source: PathWhiz, Enrichment Map gene sets

Genes (30):
glpB, glpT, GNAS, pgi, ptsH, eno, fbaB, glpC, glpF, glpA, glpQ, PRKG1, pfkB, PFKM, gpmA, fbaA, tpiA, crr, glpX, glpK, GDPD4, gapA, pykA, yggF, ptsG,
ppsA, pykF, gpmI, FBP1, ybhA

Pathway: Glycerol Metabolism IV (Glycerophosphoglycerol)
Identifier: PW000917
